# NU-DUL-1

Organism: Homo sapiens
Source: Harmonizome dataset COSMIC Cell Line Gene CNV Profiles
Set type: cell line
Association: gene-cell line associations by copy number variation of gene across cell lines
Measurement: copy number variation by microarray

cell line derived from haematopoietic_and_lymphoid_tissue (Cancer Cell Line Encyclopedia)

High copy number (38):
BHMT2, JMY, PDE8B, TENT2, MTX3, DMGDH, ZBED3-AS1, HOMER1, ARSB, TBCA, AP3B1, CMYA5, OTP, BHMT, THBS4, SERINC5, WDR41, LHFPL2, SCAMP1, SSBP2, ZCCHC9, AP1AR, TIFA, MSH3, CRSP8P,
CKMT2, MTRNR2L2, LOC644936, SPZ1, ZFYVE16, RASGRF2, RNU5E-1, ACOT12, FAM151B, ANKRD34B, DHFR, ALPK1, ATG10

Low copy number (15):
OTUD5, KCND1, GRIPAP1, CCDC120, TFE3, ZNF280B, ZNF280A, PRAME, LOC648691, POM121L1P, GGTLC2, BCR, MIR650, DMD, HCG4B
